Organism: Rattus norvegicus
Source: Rat Genome Database disease ontology annotations
Evidence codes: ISO sequence orthology; ISS sequence or structural similarity

Genes annotated directly (1):
- Dram2 (DNA damage regulated autophagy modulator 2): ISO from OMIM; ISO from ClinVar PMID:25741868; ISS from MouseDO

Disease: cone-rod dystrophy 21
A cone-rod dystrophy that has material basis in homozygous or compound heterozygous mutation in the DRAM2 gene on chromosome 1p13.
Identifier: DOID:0081447
Synonyms: CORD21; DRAM2-RELATED DISORDER
Parent terms: is a cone-rod dystrophy; is a autosomal recessive disease
